Progressive Neurological Conditions (part 13 of 15)
Homo sapiens, PanelApp Australia gene panels (green: diagnostic grade; amber: borderline; red: low evidence)

Parent terms: is a Neurology and neurodevelopmental disorders

Genes on the panel, continued:
- SLC25A22: green, (biallelic; Developmental and epileptic encephalopathy 3, MIM# 609304) PMID:15592994 PMID:19780765 | red, (biallelic; Epileptic encephalopathy, early infantile, 3, MIM# 609304)
- SLC25A24: green, (monoallelic; Fontaine progeroid syndrome	MIM#612289) PMID:29100094 PMID:29100093
- SLC25A26: green, (biallelic; Combined oxidative phosphorylation deficiency 28, MIM# 616794) PMID:26522469
- SLC25A3: green, (biallelic; Mitochondrial phosphate carrier deficiency, MIM# 610773) PMID:17273968 PMID:21763135
- SLC25A32: green, (biallelic; Exercise intolerance, riboflavin-responsive MONDO:0014795) PMID:26933868 PMID:35727412; (biallelic; Exercise intolerance, riboflavin-responsive, MIM# 616839) PMID:26933868 PMID:28443623
- SLC25A36: green, (biallelic; Hyperinsulinemic hypoglycemia, familial, 8 - MIM#620211) PMID:34971397 PMID:34576089
- SLC25A38: green, (biallelic; 205950 Anemia, sideroblastic, 2, pyridoxine-refractory; Sideroblastic anaemia - increased serum ferritin) PMID:21393332 PMID:19412178; (biallelic; Anemia, sideroblastic, 2, pyridoxine-refractory, MIM#	205950) PMID:19412178
- SLC25A4: green, (biallelic; Mitochondrial Leukoencephalopathy); (both monoallelic and biallelic; Mitochondrial DNA depletion syndrome 12A (cardiomyopathic type) AD, MIM#617184; Mitochondrial DNA depletion syndrome 12B (cardiomyopathic type) AR, MIM#615418) PMID:30046662 PMID:30013777; (biallelic; Mitochondrial DNA depletion syndrome 12B (cardiomyopathic type) AR MIM#615418) PMID:28823815
- SLC25A42: green, (biallelic; Metabolic crises, recurrent, with variable encephalomyopathic features and neurologic regression , MIM#618416) PMID:26541337 PMID:29327420
- SLC25A46: green, (biallelic; Neuropathy, hereditary motor and sensory, type VIB, MIM# 616505; Pontocerebellar hypoplasia, type 1E, MIM# 619303) PMID:30178502 PMID:26168012; (biallelic; Neuropathy, hereditary motor and sensory, type VIB, MIM#	616505; Pontocerebellar hypoplasia, type 1E, MIM# 619303) PMID:26168012 PMID:27543974; (biallelic; Hereditary motor and sensory neuropathy type VIB, MIM#616505; Pontocerebellar hypoplasia, type 1E, MIM# 619303) PMID:30178502 PMID:26168012
- SLC26A2: amber, (biallelic; Skeletal dysplasia (various)) PMID:11241838
- SLC27A3: red, (biallelic; Inherited neurodegenerative disorder, MONDO:0024237, SLC27A3-related)
- SLC27A5: red, (biallelic; Bile acid-CoA ligase deficiency; Disorders of bile acid biosynthesis) PMID:22089923 PMID:27604308
- SLC2A1: green, (both monoallelic and biallelic; GLUT1 deficiency syndrome 1, infantile onset, severe, MIM# 606777; Developmental delay); (both monoallelic and biallelic; GLUT1 deficiency syndrome 1, infantile onset, severe, 606777; GLUT1 deficiency syndrome 2, childhood onset, 612126) PMID:18451999 PMID:20129935; (monoallelic; GLUT1-deficiency syndrome, MONDO:0000188; Dystonia 9 601042) PMID:32913944; (monoallelic; Dystonia 9, MIM# 601042; MONDO:0010983); 2 more
- SLC2A10 (solute carrier family 2 member 10): green, (biallelic; 208050; Moyamoya disease) PMID:16550171
- SLC2A2: green, (biallelic; Fanconi-Bickel syndrome (MIM#227810)) PMID:30950137 PMID:22145468
- SLC30A10 (solute carrier family 30 member 10): green, (biallelic; hypermanganesemia syndrome MONDO:0013208; Disorders of magnesium metabolism); (biallelic; Dystonia/Parkinsonism, Hypermanganesemia, Polycythemia, and Chronic Liver Disease; Hypermanganesemia with dystonia, polycythemia, and cirrhosis, 613280); (biallelic; Hypermanganesemia with dystonia 1, MIM#	613280) PMID:22341972; (biallelic; cirrhosis - dystonia - polycythemia - hypermanganesemia syndrome MONDO:0013208) PMID:22341971 PMID:22341972
- SLC30A2: green, (monoallelic; Zinc deficiency, transient neonatal , MIM#608118; Disorders of zinc metabolism)
- SLC30A9: green, (biallelic; Birk-Landau-Perez syndrome (MIM#617595); Disorders of zinc metabolism) PMID:37041080; (biallelic; Birk-Landau-Perez syndrome	(MIM#617595)) PMID:37041080
- SLC31A1: green, (biallelic; Neurodegeneration and seizures due to copper transport defect, MIM# 620306) PMID:36562171; (biallelic; Neurodegeneration and seizures due to copper transport defect, MIM# 620306) PMID:35913762 PMID:36562171
- SLC32A1: green, (monoallelic; Generalized epilepsy with febrile seizures plus, type 12, MIM# 620755; Developmental and epileptic encephalopathy 114, MIM# 620774) PMID:34038384 PMID:36073542
- SLC33A1: green, (biallelic; Disorders of copper metabolism; Huppke-Brendel syndrome MONDO:0013772) PMID:31194315 | red, (monoallelic; Spastic paraplegia 42, autosomal dominant, MIM#	612539) PMID:19061983 PMID:20461110
- SLC35A1: green, (biallelic; Congenital disorder of glycosylation, type IIf, MIM# 603585) PMID:28856833 PMID:23873973 | amber, (biallelic; Congenital disorder of glycosylation, type IIf, MIM# 603585) PMID:28856833 PMID:23873973
- SLC35A2: green, (x-linked; Congenital disorder of glycosylation, type IIm (MIM #300896) 30817854; Mild malformation of cortical development with oligodendroglial hyperplasia in epilepsy () PMID:23561849 PMID:24115232; (x-linked; Congenital disorder of glycosylation, type IIm (MIM #300896)) PMID:23561849 PMID:24115232
- SLC35A3 (solute carrier family 35 member A3): green, (biallelic; Arthrogryposis, mental retardation, and seizures OMIM #615553; Skeletal dysplasia) PMID:28328131 PMID:24031089 | amber, (biallelic; Arthrogryposis, mental retardation, and seizures; OMIM #615553) PMID:28328131 PMID:24031089
- SLC35B2: amber, (biallelic; Leukodystrophy, MONDO:0019046, SLC35B2-related) PMID:35325049
- SLC35C1: green, (biallelic; Congenital disorder of glycosylation, type IIc, MIM# 266265, MONDO:0009953) PMID:11326279 PMID:12116250
- SLC35D1: green, (biallelic; Schneckenbecken dysplasia 269250, MONDO:0010013; O-xylosyl/N-acetylgalactosaminylglycan synthesis deficiencies (Disorders of protein O-glycosylation)) PMID:17952091 PMID:19508970
- SLC36A2: amber, (both monoallelic and biallelic; Hyperglycinuria MIM#138500; Iminoglycinuria, digenic MIM#242600) PMID:19033659 PMID:26141664
- SLC37A4: green, (biallelic; Glycogen storage disease Ib (MIM#232220); Glycogen storage disease Ic (MIM#232240)) PMID:28224773 PMID:31508908; (monoallelic; Congenital disorder of glycosylation, type IIw, MIM# 619525) PMID:32884905 PMID:33728255
- SLC38A3: green, (biallelic; Developmental and epileptic encephalopathy 102, MIM# 619881) PMID:34605855
- SLC39A13: green, (biallelic; Ehlers-Danlos syndrome, spondylocheirodysplastic type MONDO:0012873; Disorders of zinc metabolism)
- SLC39A14: green, (biallelic; Hypermanganesemia with dystonia 2 617013); (biallelic; Hypermanganesemia with dystonia 2, MIM#	617013) PMID:27231142 PMID:29685658; (biallelic; hypermanganesemia with dystonia 2 MONDO:0014864; Disorders of magnesium metabolism); (biallelic; Hypermanganesemia with dystonia 2 (MIM# 617013)) PMID:27231142 PMID:32626807
- SLC39A4: green, (biallelic; acrodermatitis enteropathica MONDO:0008713; Disorders of zinc metabolism) PMID:19370757; (biallelic; Acrodermatitis enteropathica MIM#201100; (Disorder of zinc metabolism)) PMID:27604308 PMID:12068297
- SLC39A8: green, (biallelic; Congenital disorder of glycosylation, type IIn , MIM#616721) PMID:26637978 PMID:26637979; (biallelic; SLC39A8-CDG MONDO:0014746; Other disorders of trace element metabolism) | amber, (biallelic; Congenital disorder of glycosylation, type IIn	MIM#616721) PMID:29453449 PMID:27995398
- SLC40A1: green, (monoallelic; 606069 HEMOCHROMATOSIS, TYPE 4; HFE4) PMID:16351644 PMID:11431687
- SLC44A1: green, (biallelic; Childhood-onset neurodegeneration; progressive ataxia tremor cognitive decline dysphagia optic atrophy dysarthria) PMID:31855247
- SLC45A1: amber, (biallelic; Intellectual developmental disorder with neuropsychiatric features, MIM# 617532) PMID:28434495
- SLC46A1: green, (biallelic; Folate malabsorption, hereditary, MIM#	229050) PMID:17446347 PMID:17129779; (biallelic; Folate malabsorption, hereditary MIM# 229050; Decreased Ig levels) PMID:20301716; (biallelic; Folate malabsorption, hereditary, MIM# 229050) PMID:33146883 PMID:28685492
- SLC4A4: red, (biallelic; Renal tubular acidosis, proximal, with ocular abnormalities, MIM#	604278) PMID:33439394
- SLC52A1: amber, (monoallelic; Maternal riboflavin deficiency	MONDO:0014013) PMID:37510312 PMID:29122468 | red, (monoallelic; Riboflavin deficiency, MIM#615026) PMID:29122468 PMID:17689999
- SLC52A2: green, (biallelic; Brown-Vialetto-Van Laere syndrome 2, MIM#	614707); (unknown); (biallelic; Brown-Vialetto-van Laere syndrome 2 (BVVLS2) (MONDO:0013867)) PMID:22740598 PMID:24253200; (biallelic; Brown-Vialetto-Van Laere syndrome 2 MIM#614707) PMID:29053833 PMID:29193829; 2 more
- SLC52A3: green, (biallelic; Brown-Vialetto-Van Laere syndrome 1 MIM#211530) PMID:29053833 PMID:29193829; (biallelic; Amytrophic Lateral Sclerosis (ALS); Brown-Vialetto-van Laere syndrome 1 (MIM# 211530)) PMID:26072523; (biallelic; Brown-Vialetto-Van Laere syndrome 1, MIM#	211530); (biallelic; Brown-Vialetto-Van Laere syndrome 1 (MIM#211530); dHMN) PMID:20206331; 1 more
- SLC5A1 (solute carrier family 5 member 1): green, (biallelic; Glucose/galactose malabsorption MIM# 606824; (Disorders of glucose transport)) PMID:27604308 PMID:2008213
- SLC5A6: green, (biallelic; Peripheral motor neuropathy, childhood-onset, biotin-responsive, MIM# 619903) PMID:35013551; (biallelic; Neurodegeneration, infantile-onset, biotin-responsive, MIM# 618973) PMID:29669219 PMID:23104561; (biallelic; Developmental delay; epilepsy) PMID:31754459 PMID:27904971
- SLC5A7: green, (monoallelic; Neuronopathy, distal hereditary motor, type VIIA, MIM# 158580; MONDO:0008024) PMID:23141292 PMID:15173594
- SLC6A1: green, (monoallelic; Myoclonic-atonic epilepsy, MIM#616421) PMID:29315614; (monoallelic; Myoclonic-atonic epilepsy MONDO:0014633) PMID:34028503
- SLC6A19: green, (biallelic; Hartnup disorder, MIM# 234500); (both monoallelic and biallelic; Hartnup disorder, MIM#	234500; Hyperglycinuria, MIM#	138500)
- SLC6A3: green, (biallelic; Parkinsonism-dystonia, infantile, 1, MIM# 613135) PMID:21112253; (biallelic; Dopamine transporter deficiency; Parkinsonism-dystonia, infantile, 613135)
- SLC6A5: green, (both monoallelic and biallelic; Hyperekplexia 3, MIM# 614618) PMID:31604777 PMID:30847549; (both monoallelic and biallelic; Hyperekplexia 3, MIM# 614618) PMID:16751771
- SLC6A8: green, (x-linked; Cerebral creatine deficiency syndrome 1, MIM# 300352) PMID:27604308 PMID:16738945; (x-linked; Cerebral creatine deficiency syndrome 1, MIM#	300352) PMID:27604308 PMID:16738945
- SLC6A9: green, (biallelic; Atypical glycine encephalopathy MONDO:0015010; Glycine neurotransmitter disorders) PMID:27481395 PMID:27773429
- SLC7A2: amber, (biallelic; Leukodystrophy, MONDO:0019046, SLC7A2-related) PMID:41015522
- SLC7A6OS: red, (biallelic; Epilepsy, progressive myoclonic, 12, MIM# 619191; Progressive myoclonus epilepsy) PMID:33085104
- SLC9A1: green, (biallelic; Lichtenstein-Knorr Syndrome, MIM#	616291) PMID:25205112 PMID:30018422
- SLC9A6: green, (x-linked; Mental retardation, X-linked syndromic, Christianson type, 300243); (x-linked; Mental retardation, X-linked syndromic, Christianson type, MIM# 300243; MONDO:0010278) PMID:18342287 PMID:19377476; (x-linked; Neurodegenerative disorder, X-linked, female-restricted, with parkinsonism and cognitive impairement, MIM# 301142) PMID:35198730 PMID:39810750; (x-linked; Neurodegenerative disorder, X-linked, female-restricted, with parkinsonism and cognitive impairement, MIM#	301142) PMID:35198730 PMID:39810750
- SLC9A7: amber, (x-linked; Intellectual developmental disorder, X-linked 108, OMIM #301024) PMID:30335141
- SLIRP (SRA stem-loop interacting RNA binding protein): red, (biallelic; Mitochondrial encephalomyopathy with complex I and IV deficiency) PMID:34426662
- SLITRK2: green, (x-linked; Intellectual developmental disorder, X-linked 111, MIM# 301107) PMID:35840571
- SMAD4: green, (monoallelic; Juvenile polyposis/hereditary hemorrhagic telangiectasia syndrome  175050)
- SMAD9: amber, (monoallelic)
- SMARCA2: green, (monoallelic; Nicolaides-Baraitser syndrome, MIM# 601358) PMID:22366787 PMID:22426308
- SMARCA4: red, (monoallelic; Refractory seizures) PMID:33333793
- SMARCB1: green, (monoallelic; Coffin-Siris syndrome 3, MIM# 614608; Epilepsy) PMID:33006724 PMID:22426308
- SMARCC2: green, (monoallelic; Coffin-Siris syndrome 8; OMIM #618362) PMID:30580808
- SMARCE1: red, (monoallelic; Coffin-Siris syndrome 5 MIM#616938)
- SMC1A: green, (other; Epileptic encephalopathy, early infantile, 85, with or without midline brain defects, MIM# 301044) PMID:31334757 PMID:28166369
- SMCHD1: green, (monoallelic; Facioscapulohumeral muscular dystrophy MONDO:0001347) PMID:20301616
- SMDT1: amber, (biallelic; Mitochondrial disease, MONDO:0044970, SMDT1-related) PMID:37454773
- SMN1: green, (biallelic; Spinal muscular atrophy-1, MIM# 253300; Spinal muscular atrophy-2, MIM# 253550); (biallelic; Spinal muscular atrophy-1, MIM# 253300) PMID:20301623
- SMPD1: green, (biallelic; Niemann-Pick disease, type A, MIM# 257200; MONDO:0009756) PMID:32292456 PMID:32280632
- SMPDL3A: red, (biallelic; Sensory Neuropathy MONDO:0002321, SMPDL3A-related) PMID:33884296
- SMPX: green, (x-linked; Myopathy, distal, 7, adult-onset, X-linked, MIM# 301075) PMID:33974137
- SMS: green, (x-linked; Mental retardation X-linked Snyder-Robinson type, 309583) PMID:30237987
- SNAP25 (synaptosome associated protein 25): green, (monoallelic; Neurodevelopmental disorder, MONDO:0700092, SNAP25-related) PMID:25003006 PMID:29100083; (monoallelic; ?Myasthenic syndrome, congenital, 18, 616330; cerebellar ataxia and seizures) PMID:29491473 PMID:25381298
- SNAP29: green, (biallelic; Cerebral dysgenesis, neuropathy, ichthyosis, and palmoplantar keratoderma syndrome (CEDNIK) Syndrome (MONDO:0012290) (MIM#609528); Cerebral Dysgenesis and sever) PMID:33977139; (biallelic; Cerebral dysgenesis, neuropathy, ichthyosis, and palmoplantar keratoderma syndrome MIM#609528)
- SNAPC4 (small nuclear RNA activating complex polypeptide 4): green, (biallelic; Neurodevelopmental disorder with motor regression, progressive spastic paraplegia, and oromotor dysfunction, MIM# 620515) PMID:36965478
- SNCA (synuclein alpha): green, (monoallelic; Dementia, Lewy body (MIM#127750); Parkinson disease 1 (MIM#168601)) PMID:32849182 PMID:26858591
- SNCB: red, (monoallelic; Dementia, Lewy body, MIM#127750) PMID:15365127 PMID:20697047
- SNF8: green, (biallelic; Developmental and epileptic encephalopathy 115, MIM#620783) PMID:38423010
- SNIP1: amber, (biallelic; Psychomotor retardation, epilepsy, and craniofacial dysmorphism, 614501) PMID:22279524 PMID:34570759
- SNORD118: green, (biallelic; Leukoencephalopathy, brain calcifications, and cysts, MIM#614561) PMID:27571260; (biallelic; Leukoencephalopathy, brain calcifications, and cysts MIM#614561) PMID:27571260; (biallelic; Leukoencephalopathy, brain calcifications, and cysts	614561) PMID:27571260; (biallelic; Leukoencephalopathy, brain calcifications, and cysts, MIM#614561) PMID:27571260 PMID:34220662
- SNUPN: green, (biallelic; Muscular dystrophy, limb-girdle, autosomal recessive 29, MIM# 620793)
- SNW1: green, (monoallelic; Neurodevelopmental disorder (MONDO:0700092), SNW1-related) PMID:40608414
- SNX14: green, (biallelic; Autosomal recessive spinocerebellar ataxia 20, 616354; Autosomal recessive spinocerebellar ataxia (#616354)); (biallelic; Disorders of autophagy; autosomal recessive spinocerebellar ataxia 20 MONDO:0014601) PMID:34130600 PMID:29884839
- SNX27: green, (biallelic; Damseh-Danson neurodevelopmental disorder, MIM# 621591) PMID:25894286 PMID:31721175
- SOD1: green, (both monoallelic and biallelic; Amyotrophic lateral sclerosis 1 (105400 AD, AR); Spastic tetraplegia and axial hypotonia, progressive (618598 AR)) PMID:8625408 PMID:21545237; (biallelic; Spastic tetraplegia and axial hypotonia, progressive, MIM#618598) PMID:31332433; (monoallelic; Hereditary peripheral neuropathy, MONDO:0020127, SOD1-related) PMID:39932579 | red, (unknown)
- SON: green, (monoallelic; ZTTK syndrome MIM#617140) PMID:27545680
- SORCS2: red, (monoallelic; Neurodevelopmental disorder, MONDO:0700092, SORCS2-related) PMID:39810752
- SORD: green, (biallelic; isolated hereditary neuropathy; Sorbitol dehydrogenase deficiency with peripheral neuropathy (SORDDPN), MIM#618912) PMID:32367058
- SORL1: amber, (monoallelic; Alzheimer disease, MONDO:0004975, SORL1-related) PMID:27026413 PMID:39226352
- SOX10: green, (monoallelic; PCWH Syndrome (MIM#609136; MONDO:0012198)) PMID:15004559; (monoallelic; PCWH syndrome MIM#609136) PMID:29792164 PMID:35725288; (monoallelic; peripheral demyelinating neuropathy, central dysmyelinating leukodystrophy; PERIPHERAL DEMYELINATING NEUROPATHY, CENTRAL DYSMYELINATING LEUKODYSTROPHY, WAARDENB) | amber, (monoallelic; Neurocristopathy; PCWH syndrome, MIM#609136) PMID:28534044
- SOX11: red, (monoallelic; Intellectual developmental disorder with microcephaly and with or without ocular malformations or hypogonadotropic hypogonadism MIM#615866)
- SOX6: green, (monoallelic; Tolchin-Le Caignec syndrome, MIM#	618971; Developmental delay) PMID:24453155 PMID:25127144
- SP9: green, (monoallelic; neurodevelopmental disorder MONDO:0700092, SP9-related)
- SPART: green, (biallelic; Troyer syndrome, MIM# 275900; SPG20) PMID:12134148 PMID:20437587; (unknown); (biallelic; Troyer syndrome 275900) PMID:28875386 PMID:15372254 | red, (unknown)
- SPAST (spastin): green, (both monoallelic and biallelic; Spastic paraplegia 4, autosomal dominant, MIM# 182601; Cerebral Palsy MONDO:0006497, SPAST-related, AR) PMID:41000004; (monoallelic; Spastic paraplegia 4, autosomal dominant; Spasticity); (monoallelic) PMID:16765570 PMID:19364936 | amber, (monoallelic; Spastic paraplegia 4, autosomal dominant 182601) PMID:23968121
- SPEN: amber, (monoallelic; Radio-Tartaglia syndrome MIM#619312)
- SPG11: green, (biallelic; hereditary spastic paraplegia 11 MONDO:0011445) PMID:35036589 PMID:23121729; (biallelic; Spastic paraplegia 11, autosomal recessive, MIM#	604360) PMID:18067136; (biallelic; HMSN; Hereditary Neuropathies) PMID:26556829 PMID:33581793; (biallelic; Amyotrophic lateral sclerosis 5, juvenile, MIM# 602099) PMID:20110243; 2 more
- SPG21 (SPG21 abhydrolase domain containing, maspardin): green, (biallelic; Mast syndrome 248900) PMID:14564668; (biallelic; Mast syndrome, 248900; Spastic Paraplegia, autosomal recessive) PMID:14564668 PMID:24451228; (biallelic; Mast syndrome, MIM# 248900) PMID:14564668 PMID:24451228
- SPG7: green, (biallelic; Spastic paraplegia 7, autosomal recessive, MIM#	607259) PMID:22571692; (both monoallelic and biallelic; Spastic paraplegia 7, autosomal recessive, MIM# 607259; Autosomal dominant optic atrophy, MONDO:0020250) PMID:9635427 PMID:9635427; (biallelic; Spastic paraplegia 7, autosomal recessive MIM#607259) PMID:16765570 PMID:19364936; (biallelic; Spastic paraplegia 7, autosomal recessive, MIM#	607259; Ataxia); 1 more | amber, (both monoallelic and biallelic; Spastic paraplegia 7, autosomal recessive 607259) PMID:20108356 PMID:17646629
- SPNS1: green, (biallelic; Lysosomal disorder, SPNS1-related, MONDO:0002561) PMID:40608416 PMID:38451736
- SPOUT1: green, (biallelic; Neurodevelopmental disorder with poor growth, seizures, and brain abnormalities, MIM# 621154) PMID:39962046
- SPR: green, (biallelic; Dystonia, dopa-responsive, due to sepiapterin reductase deficiency, MIM# 612716) PMID:22522443 PMID:16650784; (biallelic; Dopa-responsive dystonia due to sepiapterin reductase deficiency MONDO:0012994) PMID:22522443 PMID:11920285; (both monoallelic and biallelic; Dystonia, dopa-responsive, due to sepiapterin reductase deficiency, MIM# 612716; MONDO:0012994) PMID:11443547 PMID:18502672; (both monoallelic and biallelic; Dopa-responsive dystonia due to sepiaterin reductase deficiency, 612716; Dystonia, dopa-responsive, due to sepiapterin reductase deficiency 612716); 2 more
- SPTAN1: green, (monoallelic; Developmental and epileptic encephalopathy 5, MIM# 613477) PMID:20493457 PMID:22258530; (monoallelic; Neuronopathy, distal hereditary motor, 11, autosomal dominant, MIM# 620528) PMID:33578420 PMID:31332438; (monoallelic; Spastic paraplegia 91, autosomal dominant, with or without cerebellar ataxia MONDO:0957813) PMID:36331550; (monoallelic; distal myopathy MONDO:0018949) PMID:40023774; 1 more
- SPTBN1: green, (monoallelic; Developmental delay, impaired speech, and behavioural abnormalities, MIM# 619475)
- SPTBN2 (spectrin beta, non-erythrocytic 2): green, (both monoallelic and biallelic; Spinocerebellar ataxia, autosomal recessive 14, MIM#	615386; Spinocerebellar ataxia 5, MIM#	600224) PMID:23236289 PMID:23838597
- SPTBN4: green, (biallelic; Neurodevelopmental disorder with hypotonia, neuropathy, and deafness MIM#617519) PMID:28540413 PMID:28940097; (biallelic; Neurodevelopmental disorder with hypotonia, neuropathy, and deafness MIM#617519) PMID:28540413 PMID:29861105
- SPTLC1: green, (monoallelic; Hereditary sensory neuropathy type IA; HSAN 1) PMID:11242114 PMID:11242106; (monoallelic; Neuropathy, hereditary sensory and autonomic, type IA, MIM#	162400; Serine palmitoyl transferase deficiency (Disorders of complex lipid synthesis)) PMID:27604308 PMID:20097765; (monoallelic; Juvenile amyotrophic lateral sclerosis-27, MIM#620285; HSAN/SFN) PMID:11242114 PMID:11242106; (monoallelic; juvenile amyotrophic lateral sclerosis MONDO:0017593) PMID:34059824 PMID:35900868
- SPTLC2: green, (monoallelic; Hereditary sensory and autonomic neuropathy type IC; HSAN 1) PMID:26681808 PMID:23658386; (monoallelic; Neuropathy, hereditary sensory and autonomic, type IC, MIM#	613640; Serine palmitoyl transferase deficiency (Disorders of complex lipid synthesis)) PMID:27604308 PMID:20920666; (monoallelic; Neuropathy, hereditary sensory and autonomic, type IC, 613640; MONDO:0013337) PMID:20920666 PMID:23658386
- SPTSSA: amber, (both monoallelic and biallelic; Spastic paraplegia 90B, autosomal recessive , MIM# 620417; Spastic paraplegia 90A, autosomal dominant, MIM# 620416) PMID:36718090 PMID:40533086
- SQOR: amber, (biallelic; Leigh-like disorder; Sulfide:quinone oxidoreductase deficiency (SQORD), MIM#619221) PMID:32160317
- SQSTM1: green, (biallelic; Neurodegeneration with ataxia, dystonia, and gaze palsy, childhood-onset, MIM# 617145) PMID:27545679; (biallelic; Neurodegeneration with ataxia, dystonia, and gaze palsy, childhood-onset, MIM# 617145) | amber, (monoallelic; Frontotemporal dementia and/or amyotrophic lateral sclerosis 3 (MIM#616437)) PMID:22084127 PMID:22972638; (monoallelic; myopathy, distal, with rimmed vacuoles MONDO:0014945; multisystem proteinopathy) PMID:29599744 PMID:26208961; (monoallelic; Frontotemporal dementia and/or amyotrophic lateral sclerosis 3	MONDO:0014640) | red, (biallelic; ataxia; dystonia) PMID:27545679
- SRCAP: green, (monoallelic; Developmental delay, hypotonia, musculoskeletal defects, and behavioral abnormalities MIM#619595; Floating-Harbor syndrome MIM#136140) PMID:23193612 PMID:23621943
- SRD5A3: green, (biallelic; Kahrizi syndrome, 612713; Congenital disorder of glycosylation, type Iq, 612379); (biallelic; Congenital disorder of glycosylation, type Iq, MIM# 612379; Kahrizi syndrome, MIM# 612713) PMID:32424323 | amber, (biallelic; Congenital disorder of glycosylation, type Iq, MIM#	612379) PMID:26219881
- SREBF2 (sterol regulatory element binding transcription factor 2): amber, (biallelic; Hereditary spastic paraplegia, MONDO:0019064, SREBF2-related) PMID:39814172
- SRPX2 (sushi repeat containing protein X-linked 2): red, (x-linked; Epilepsy, MONDO:0005027)
- SRRM4: green, (monoallelic; Neurodevelopmental disorder, MONDO:0700092, SRRM4-related) PMID:41958152
- SS18L1: amber, (monoallelic; amyotrophic lateral sclerosis (MONDO:0004976)) PMID:25888396 PMID:24360741
- SSBP1: green, (both monoallelic and biallelic; Optic atrophy with or without extraocular phenotypes; Optic atrophy-13 with retinal and foveal abnormalities, MIM#165510) PMID:31298765 PMID:31479473
- SSPOP: green, (biallelic; Neurodevelopmental disorder, MONDO:0700092, SSPOP-related)
- SSR3: amber, (biallelic; Congenital disorder of glycosylation) PMID:30945312
- SSR4: green, (x-linked; Congenital disorder of glycosylation, type Iy, MIM#300934)
- ST3GAL3: green, (biallelic; Intellectual disability, autosomal recessive 12 MIM# 611090) PMID:23252400 PMID:21907012 | amber, (biallelic; Epileptic encephalopathy, early infantile, 15 , MIM#615006) PMID:23252400 PMID:31584066
- ST3GAL5: green, (biallelic; Salt and pepper developmental regression syndrome 609056; GM3 synthase deficiency, MONDO:0018274) PMID:23436467 PMID:22990144
- STAB1: green, (biallelic; Hyperferritinemia, MIM# 620729) PMID:37490907 PMID:28052375
- STAG1: green, (monoallelic; Intellectual disability, autosomal dominant 47, MIM# 617635) PMID:28119487 PMID:34440290
- STAMBP: green, (biallelic; Microcephaly-capillary malformation syndrome, MIM# 614261; MONDO:0013659) PMID:23542699 PMID:31638258
- STARD9: amber, (biallelic; Syndromic disorder (MONDO:0002254), STARD9-related) PMID:41137852 PMID:28777490
- STAT2: green, (biallelic; Immunodeficiency 44, MIM# 616636) PMID:23391734 PMID:26122121
- STAT3: red, (unknown) PMID:36935347
- STEAP3: red, (both monoallelic and biallelic; Severe congenital hypochromic anemia with ringed sideroblasts, MONDO:0014094) PMID:22031863 PMID:25515317
- STEEP1: green, (x-linked; Mental retardation, X-linked 107, MIM# 301013) PMID:29374277 PMID:31822863
- STIM1: green, (monoallelic; Myopathy, tubular aggregate, 1 (MIM#160565); Stormorken syndrome	(MIM#185070)) PMID:31448844
- STN1: green, (biallelic; Cerebroretinal microangiopathy with calcifications and cysts 2, MIM#	617341) PMID:27432940 PMID:32627942
- STRADA: green, (biallelic; Polyhydramnios, megalencephaly, and symptomatic epilepsy, OMIM:611087; Polyhydramnios, megalencephaly, and symptomatic epilepsy, MONDO:0012611) PMID:17522105 PMID:27170158
- STS: green, (x-linked; Ichthyosis, X-linked	308100; Sterol metabolism disorder)
- STT3A: green, (both monoallelic and biallelic; Congenital disorder of glycosylation, type Iw, AR, OMIM #615596; Congenital disorder of glycosylation, type Iw, autosomal dominant, MIM# 619714) PMID:23842455 PMID:30701557
- STT3B: red, (biallelic; Congenital disorder of glycosylation, type Ix 615597) PMID:23842455
- STUB1: green, (monoallelic; Spinocerebellar Ataxia 48, OMIM 618093; Parkinsonism) PMID:30381368 PMID:32285148; (biallelic; Spinocerebellar ataxia, autosomal recessive 16, MIM#	615768) PMID:25258038 PMID:24742043; (biallelic; Spinocerebellar ataxia, autosomal recessive 16, MIM#	615768) PMID:32342324 PMID:32337344; (both monoallelic and biallelic; Spinocerebellar ataxia 48 MIM#618093; cognitive impairment) PMID:32713943
- STX11: red, (biallelic; Hemophagocytic lymphohistiocytosis, familial, 4 603552)
- STX1A: green, (both monoallelic and biallelic; neurodevelopmental disorder MONDO#0700092, STX1A-related) PMID:37029317 PMID:36564538
- STX1B: green, (monoallelic; Generalized epilepsy with febrile seizures plus, type 9, MIM# 616172) PMID:25362483 PMID:33677401
- STX5: amber, (biallelic; congenital disorder of glycosylation MONDO#0015286, STX5-related) PMID:34711829
- STXBP1: green, (monoallelic; Developmental and epileptic encephalopathy 4, MIM# 612164) PMID:31855252; (monoallelic; Developmental and epileptic encephalopathy 4, MIM# 612164; Juvenile onset Parkinsonism) PMID:25418441 PMID:32643187 | red, (monoallelic; Spasticity; Early infantile epileptic encephalopathy 4) PMID:32815282
- STXBP2: red, (biallelic; Hemophagocytic lymphohistiocytosis, familial, 5 613101)
- SUCLA2: green, (biallelic; Mitochondrial DNA depletion syndrome 5; Mitochondrial Leukoencephalopathy); (biallelic; Mitochondrial DNA depletion syndrome 5 (encephalomyopathic with or without methylmalonic aciduria), MIM# 612073, MONDO:0012791) PMID:15877282 PMID:17287286; (biallelic; Mitochondrial DNA depletion syndrome 5 (encephalomyopathic with or without methylmalonic aciduria) 612073) PMID:15877282 PMID:17287286; (biallelic; Mitochondrial DNA depletion syndrome 5 (encephalomyopathic with or without methylmalonic aciduria); Dystonia) | amber, (biallelic; Mitochondrial DNA depletion syndrome 5 (encephalomyopathic with or without methylmalonic aciduria) (MONDO:0012791; MIM#612073)) PMID:20301762 PMID:35235001
- SUCLG1: green, (biallelic; Mitochondrial DNA depletion syndrome 9 (encephalomyopathic type with methylmalonic aciduria) MIM#245400) PMID:33230783 PMID:28358460; (biallelic; mitochondrial DNA depletion syndrome 9 MONDO:0009504) PMID:30560055 PMID:29217198 | amber, (biallelic; Mitochondrial DNA depletion syndrome 9 (encephalomyopathic type with methylmalonic aciduria), MIM#245400) PMID:26475597 PMID:27484306
- SUCLG2: red, (monoallelic; Mitochondrial disease, MONDO:0044970) PMID:33484326
- SUFU: green, (monoallelic; Joubert syndrome 32, MIM#617757; Neurodevelopmental disorder, MONDO:0700092, SUFU-related) PMID:33024317
- SUGCT: amber, (biallelic; Glutaric aciduria III MIM#231690; Organic acidurias) PMID:28766179 PMID:18926513
